# HOXB7 (homeobox B7)

Organism: Homo sapiens
Source: ChEA3 tissue library, colon
Content: genes co-expressed with the factor in samples of this tissue

Co-expressed genes (300):
POLR2F, SNRPC, POLD2, PRPF31, PAFAH1B3, MRPS2, MRPS9, GPN1, SEM1, MRPL21, CHCHD1, POLR2J, NME2, TIMCC, MACROD1, CCNQ, TUBBP5, TMEM18, YBEY, ACYP1, SUMO2, HOXB6, CCNB2, MRPL11, MRPL15,
DOK7, EIF4EBP1, TOMM5, GPATCH3, UQCRH, CCDC51, TTC4, ZNF593, NOB1, BCAT2, PRKAR1B, C6orf52, PSMC4, PPIH, TMA7, MRPL2, OLA1, SAAL1, POP7, ATP6V0E2, PSMC1, MRPL51, CDKN3, CCNE2, TRIAP1,
LSM3, GGCT, FKBP3, MDH2, REXO4, MNAT1, OR7E14P, RP9, PSMB3, NUTF2, NUDT14, ATP5MF, CHCHD6, SNRPD3, XTBD1, EMC6, AP2S1, DONSON, TIMM9, RCC1, AHSA1, PSMA1, MRPS12, CENPN, TBCA,
ACP1, RTRAF, MRPS34, RHNO1, RFC5, LSM1, SNRPA, NBDY, NABP2, KAZALD1, MBLAC1, PTTG1, PSMB6, ADIRF, PSMD8, MND1, PICK1, PTRHD1, PHB1, NDUFAB1, STMN1, NDUFB10, PDAP1, TUBA1C, RFC2,
PCNA, RAD51, NDP, DPY30, STOML2, CENPU, MIPEP, IFNWP19, SSBP1, NGDN, JPT2, POLE2, FECH, FAIM, GATB, UBE2C, RPL38, DGCR6L, RBBP8NL, RHOD, CPSF4, HDAC2, FUNDC1, NDUFA8, HSBP1,
SPTLC1, FRG1, C19orf73, DGUOK, R3HCC1, UQCRQ, GTF3C5, NUSAP1, MANEAL, SURF2, MRPS18B, PGAP2, DDX56, PRDX2, CKS1B, CFAP20, ERCC8, HDDC2, FAM241B, TK1, NDUFS3, HOXB8, MRPL22, KIF22, BCL2L12,
EIF2B2, ZNF205, NDUFA6, ZSWIM9, ALKBH1, MTHFD1, TIMM10, CTC-281F24.5, RPP25L, LRRC61, NHP2, METAP2, WRAP53, MCAT, ZNF232, BTF3, ACTL6A, PAM16, UBE2T, MRPL33, CLPB, LRRC42, MRPS15, MELK, CDCA3,
GCHFR, ZNF282, MTLN, TRAPPC2L, NDUFB11, AIMP2, COPS9, SOD1, TMEM191A, GTF3C6, CCDC86, RRM2, C1orf53, MED27, ABCF2, CTB-60B18.10, XRCC6, HSF2BP, MRPS22, EXOSC5, YARS2, DTD1, CENPA, MESP2, CCDC112,
RHEB, TRAIP, LRR1, SAPCD2, MRPL43, ZBTB45P1, TMX1, CDC45, RPP38, GPX4, SLC1A5, COQ9, PINX1, MYL6B, SMARCE1, ANAPC7, MRPL46, DYNC2I2, L3MBTL2, AARSD1, CDCA8, CDK2, DNAJC9, BUB1B, BAD,
RPUSD1, C14orf93, RPLP0, H2BC4, TIMM22, IMPDH2, UQCC3, RPA3, MCTS1, HOXA9, SLC25A10, PPIA, PBK, TMEM177, CHLSN, ZW10, PLRG1, JPT1, AP2M1, JMJD7, H3C8, NCAPH, TIMM8B, TARBP2, FAM86C1P,
SURF6, MRPS31, UBL4A, RPS19, ELK1, RFC4, BRME1, MTFR2, PSMD4, RP11-111F5.5, GLRX2, PSMD2, MRPL19, SLCO4A1, DDX49, NME1, LYSET, MRPL34, BMS1, CHCHD2, CPSF3, RRP1, NDUFB8, DCTD, PAK6,
MRPL40, UCHL3, SMIM10L1, H2BC15, PIMREG, LAMTOR5, NPM3, TMUB1, AIFM2, SMIM20, EEF2KMT, PIN4, GLOD4, MRPL1, CDC23, EPOP, POLR2I, MRPL16, CHAC2, PYM1, SORD2P, EXOSC7, HMBS, PSMG1, RBFA
